Organism: Mus musculus
Source: MSigDB 2026.2.Mm, Mammalian Phenotype Ontology

Members (6):
Hoxa5, Cacna1h, Notum, Fstl1, Gli2, Traf4

Gene set: MP_TRACHEA_STENOSIS
abnormal narrowing or constriction of the trachea
Exact source: MP:0010883
